Organism: Homo sapiens
Source: miEAA, NPInter mature

microRNAs (26):
hsa-miR-1197 hsa-miR-1243 hsa-miR-1285-3p hsa-miR-138-2-3p hsa-miR-148b-3p hsa-miR-151a-3p hsa-miR-299-3p hsa-miR-3138 hsa-miR-3182 hsa-miR-32-3p hsa-miR-329-3p hsa-miR-362-3p hsa-miR-378a-3p hsa-miR-378b hsa-miR-378c hsa-miR-422a hsa-miR-4307 hsa-miR-452-3p hsa-miR-521 hsa-miR-582-3p hsa-miR-588 hsa-miR-603 hsa-miR-612 hsa-miR-615-3p hsa-miR-619-3p
hsa-miR-708-3p

microRNA set: TM9SF2
